Organism: Drosophila melanogaster
Source: Gene Ontology annotations
Aspect: cellular component
Evidence codes: IBA biological aspect of ancestor; IDA direct assay

Genes annotated directly (2):
- Klp10A (Kinesin-like protein at 10A): located in, IDA PMID:15958489
- Klp67A (Kinesin-like protein at 67A): is active in, IBA

GO term: mitotic spindle astral microtubule
Any of the mitotic spindle microtubules that radiate in all directions from the spindle poles and are thought to contribute to the forces that separate the poles and position them in relation to the rest of the cell.
Identifier: GO:0061673
Parent terms: is a astral microtubule; part of mitotic spindle
